Organism: Mus musculus
Source: Enrichr library MGI Mammalian Phenotype Level 4 2024
Set type: genes associated with a phenotype
Resource: http://www.informatics.jax.org/

Genes (13):
Btbd8, Ccr6, Cln3, Map3k8, Mcam, Setd4, Snx8, Ticam1, Tlr2, Tlr3, Tlr4, Tnf, Trim35

Set: Decreased Macrophage Cytokine Production MP:0011079
